microRNA set: Trhr
Species: Mus musculus
Database: miEAA, miRTarBase mature

microRNAs (18):
mmu-miR-466m-3p, mmu-miR-297b-3p, mmu-miR-669f-3p, mmu-miR-466f-3p, mmu-miR-466n-3p, mmu-miR-466o-3p, mmu-miR-466l-3p, mmu-miR-466e-3p, mmu-miR-466d-3p, mmu-miR-137-3p, mmu-miR-466b-3p, mmu-miR-466a-3p, mmu-miR-325-3p, mmu-miR-467g, mmu-miR-669m-3p, mmu-miR-1b-5p, mmu-miR-466p-3p, mmu-miR-466c-3p
